GO term: anatomical structure morphogenesis
Species: Danio rerio
Database: Gene Ontology annotations
Description: The process in which anatomical structures are generated and organized. Morphogenesis pertains to the creation of form.
Identifier: GO:0009653
Synonyms: anatomical structure organization; morphogenesis
Parent terms: is a developmental process; part of anatomical structure development
Child terms with annotated genes: cell morphogenesis (371); morphogenesis of a branching structure (20); lymphangiogenesis (26); lens morphogenesis in camera-type eye (13); cardiogenic plate morphogenesis (1); outflow tract morphogenesis (5); endocardium morphogenesis (4); heart valve morphogenesis (17); cardiac chamber morphogenesis (16); establishment of tissue polarity (10); foregut morphogenesis (2); post-embryonic animal morphogenesis (1); animal organ morphogenesis (606); body morphogenesis (16); central nervous system morphogenesis (14); hindbrain morphogenesis (28); cerebellum morphogenesis (18); rhombomere morphogenesis (15); cranial nerve morphogenesis (10); cerebellar granular layer morphogenesis (4); cerebellar Purkinje cell layer morphogenesis (9); cerebellar cortex morphogenesis (12); appendage morphogenesis (57); tube morphogenesis (420); lymph vessel morphogenesis (29); post-anal tail morphogenesis (14); anatomical structure arrangement (6); embryonic morphogenesis (524); anatomical structure formation involved in morphogenesis (531); tissue morphogenesis (429); swim bladder inflation (5); diencephalon morphogenesis (2); forebrain morphogenesis (2); adenohypophysis morphogenesis (1); cell projection morphogenesis (306); retina morphogenesis in camera-type eye (88); head morphogenesis (10); face morphogenesis (7); developmental growth involved in morphogenesis (74); apoptotic process involved in morphogenesis (6); iris morphogenesis (3); retina vasculature morphogenesis in camera-type eye (3); trabecula morphogenesis (5); renal system vasculature morphogenesis (2); kidney vasculature morphogenesis (2); ectodermal placode morphogenesis (26); nephron morphogenesis (19); comma-shaped body morphogenesis (1); S-shaped body morphogenesis (1); glomerulus morphogenesis (11); craniofacial suture morphogenesis (4); midbrain morphogenesis (2); atrioventricular canal morphogenesis (2); epicardium morphogenesis (1); hard palate morphogenesis (3)
Aspect: biological process
Further genes annotated only to more specific terms: 1411
Evidence codes: IBA biological aspect of ancestor; IDA direct assay; IEA electronic annotation; IMP mutant phenotype; ISS sequence or structural similarity

Genes annotated directly (3):
- piwil1 (piwi-like RNA-mediated gene silencing 1): involved in, IDA PMID:14516689
- lhx1a (LIM homeobox 1a): involved in, ISS; IEA
- pou5f3 (POU domain, class 5, transcription factor 3): acts upstream of or within, IMP PMID:11861475

Genes annotated directly: involved in, IEA (193):
aebp1a, aebp1b, allc, anapc10, cdh16, cdhr1a, cdhr2, cdhr5b, celsr1a, celsr1b, celsr3, cep104, cntnap1, cntnap2a, cntnap3, cntnap5a, cntnap5b, cntnap5l, col18a1a, cpxm1a, cpxm1b, cpxm2, dcbld1, dcbld2, dchs2,
ddr1, ddr2a, ddr2b, ddr2l, duox, edil3a, edil3b, ek1, en1a, eomesa, epha2b, epha3, epha4b, epha4l, epha6, epha7, epha8, ephb1, ephb2a, ephb2b, ephb3b, ephb6, f8, fat1a, fat1b,
fat2, fbxo44.1, fbxo44.8, fbxo44.9, fbxo6.2, fscn2a, furinb, fzd3a, fzd3b, glb1l, gusb, hectd1, hectd3, herc2, hoxa1a, hoxb1a, hoxb1b, hoxc1a, isl1a, isl2a, isl2b, klhl12, lrp5, mfge8b, mgaa,
mgab, mycbp2, myrf, myrfl, nccrp1, nfat5b, nfatc2a, nfatc2b, nfatc3a, nfatc3b, nfatc4, nfkb1, ngly1, nphp3, nr2c2ap, nrp1a, ntn2, pax10, pax3b, pax7a, pax7b, pcdh11, pcdh12, pcdh15a, pcdh15b,
pcdh18a, pcdh18b, pcdh19, pcdh1a, pcdh1b, pcdh1g1, pcdh1g12, pcdh1g18, pcdh1g2, pcdh1g26, pcdh1g27, pcdh1g28, pcdh1g29, pcdh1g3, pcdh1g30, pcdh1g31, pcdh1g32, pcdh1g5, pcdh20, pcdh20l, pcdh2a1, pcdh2a10, pcdh2a22, pcdh2a26, pcdh2a27,
pcdh2a29, pcdh2a33, pcdh2a34, pcdh2a36, pcdh2a39, pcdh2a4, pcdh2a7, pcdh2a8, pcdh2a9, pcdh7a, pcdh7b, pcdh8.1, pcdh8.2, pcsk5a, pcsk5b, pcsk6, pcsk7, pithd1, rbpjl, rela, relb, runx1, runx2b, runx3, si:ch1073-376c22.1,
si:ch211-213b8.4, si:ch211-215k15.4, si:ch73-233f7.1, si:ch73-359m17.2, si:ch73-40a2.1, si:dkey-224e22.2, si:dkey-34d22.1, sspo, stat1b, stat2, stat3, stat4, stat5a, stat5b, stat6, tbr1a, tbx1, tbx15, tbx16l, tbx18, tbx19, tbx20, tbx21, tbx22, tbx2a,
tbx2b, tbx3a, tbx3b, tbx4, tbx5a, tbx6, tbxta, tbxtb, tenm4, tgfb5, tp53, tp63, txnl1, wu:fc02b11, xrcc1, zfpm1, zfpm2a, zzef1

Genes annotated directly: involved in, IBA (25):
foxc1b, ankrd11, pitx2, foxa2, smad5, pitx3, foxa, smad6a, foxl3, smad2, foxd1, foxi3a, smad10a, foxi3b, foxe1, smad1, foxd3, foxc1a, atoh8, smad9, si:rp71-45k5.2, foxd2, foxh1, foxq1a, smad4a
